ZNF337 (zinc finger protein 337)
Homo sapiens, ChEA3 tissue library, ovary

Content: genes co-expressed with the factor in samples of this tissue

Co-expressed genes (300):
MTERF2, MLH3, CHKB, RAB40A, SMIM24, PARP4P3, AP000347.4, IFNAR2, CYCSP38, RP11-378J18.6, GAPDHP42, RP1-138B7.4, RP11-504G3.4, CMB9-14B22.1, RP5-1061H20.3, AC004004.2, PABPC5, RP11-12D5.5, RP11-116B19.2, RP11-807E13.2, HMGB1P31, TRIM60P17, RP1-128O3.5, CHCHD2P5, MTND4P11,
RP11-535N6.2, PRMT5P1, RP11-701B6.1, AP000275.64, RP11-160N1.11, DAMA-236L13.19, USP9YP4, ATG4AP1, RP11-230C9.1, RP11-68D16.1, DEFA6, RP11-123C5.5, RP11-626A5.2, RP11-43A1.1, RP11-432I13.5, RP4-682E18.1, ZNF971P, RPL7AP65, RP11-383G10.3, UBE2V2P2, APOBEC1, RPL7P26, EPS8L3, PCDH8P1, MTCO1P42,
SUMO2P3, AC004837.3, OR7D1P, HMGB1P12, RP11-169D4.3, RP11-680G24.1, PHGR1, RP11-1099M24.8, GLYATL3, RP11-111F5.6, ALG3P1, RPL21P121, LY6G6D, RPL30P4, CH17-248H7.3, OLFM4, AIFM1P1, PSMD4P1, RP11-719K4.3, HNRNPA1P19, RPS6P16, AC006539.2, CTD-2224J9.8, RP11-407P18.1, AC024937.2,
RP1-49C23.1, RPS15AP24, SSMEM1, BSNDP2, FAM3D, DPEP1, APOOP4, AC009965.1, RP11-368M16.7, GAPDHP67, RP11-603K19.1, PHB1P14, RP11-319C21.1, PRH1, TMEM238L, RP1-7G5.5, MCRIP2P1, VTI1BP2, AC074121.4, RFKP2, RP11-546B8.5, RPS12P18, ZDHHC11B, RP11-726G23.12, RP11-73B2.6,
CTD-2515H24.1, ARHGAP32, INSL3, LGALS4, PNPT1P1, AC005077.5, MKRN1, EIF4E2P2, R3HDML, DUX4L28, VTI1BP1, AC004938.5, DUX4L4, RP13-580B18.1, PRH2, DDX17, AC013262.1, HSPE1P6, RP11-385J1.3, STX19, SPINT3, RPL21P103, DDC, RP11-301G23.1, RP1-177A13.1,
EIF4A2P4, OR7D4, GPA33, SFTPA1, RPS4XP5, RP11-27M5.1, RP11-366L18.1, MYO1A, RP11-164A6.1, OR5AN1, PCOTH, RP11-83M16.1, RSL24D1P4, AC097711.1, CCNI2, RP11-405A12.1, NACAP6, RP11-557J10.3, RP11-552E4.3, RP11-432I13.6, CTD-2183H9.3, GGNBP1, LY6H, ZNF441, ZNF721,
CES2, TAS2R5, RP11-240E2.2, PFN1P11, ARPC3P5, CYP2S1, SFTPC, INTS3, CTD-2561J22.2, AC007041.2, HSPD1P16, RP11-156F23.2, KB-226F1.4, CNTNAP3P5, TTC3P1, EEF1E1-BLOC1S5, RPL12P36, RIMKLB, RP11-467H10.1, TPT1P14, COQ8A, C8orf74, NACAP5, ZC2HC1C, AHCYP4,
RPS15AP38, RP11-433O3.1, RP11-26H16.1, PEBP1P2, KRT8P49, CLRN3, CCT5P1, RP11-1212A22.7, RP11-445N18.3, UQCRBP1, RP11-662B19.1, PRH1-PRR4, HMGB1P9, RPL36AP21, GNL2P1, PBOV1, TVP23CP1, CLDN15, RP1-273G13.2, PRR4, FAM238B, RP11-416L21.1, SLC25A27, TMEM198B, RPL23AP78,
BEND2, AC005019.2, RP11-112N19.2, AC104634.3, ZNF449, RP11-255M6.1, RBPMS, BNIP3P17, NR2C2, CDX2, C10orf67, NPIPB7, ZNF253, NKTR, RP11-366M4.1, SRSF4, ANXA4, IGHVII-28-2, TMCO2, GPR15LG, RPL3P10, VN1R2, GMCL2, PIWIL1, PAICSP1,
MIA3, AHSA2P, PAN2, RPL23AP15, OFD1, RP11-734J24.1, CTD-2538A21.1, CTC-505O3.1, PDK3, DYNC2I1, DDX42, PRKY, RPL23AP18, RP1-272E8.1, GCOM1, LY6G6F, ZKSCAN8, SFTPA2, PNISR, DUXA, RP11-496H1.1, MEP1A, HSPE1P2, CTB-47B8.1, SLX4IP,
PPIAP19, PDIK1L, PHF24, RPSAP26, DNAH10OS, XXBAC-B444P24.10, KRT18P46, ZNF133, ZNF235, ZNF84, ITGAD, TAS2R6P, PDCD5P2, SPDYE17, ZNF594, APOOP5, RPL7P45, RP11-401N16.2, AC010733.5, MTND4P19, ZNF135, ZDHHC8BP, RP11-216M21.9, HMGCS2, WSB1,
ARL6IP1P3, RP11-203P23.2, KRT17P7, ARHGDIG, ZNF606, PSTPIP2, LONP2, RP11-151F5.2, DSG3, GAPDHP59, TMSB4Y, HEPH, HNRNPA1P51, RP11-429P3.2, AC016734.2, RPL37P1, N4BP2L1, AIMP1P1, RP1-303A1.1, TRAF5, DNAJC28, HEATR4, GPR32, LHX4, KB-1205A7.1
